microRNA set: lipoxin A4 biosynthetic process (GO:2001303)
Species: Mus musculus
Database: miEAA, GO Annotations indirect mature

microRNAs (9):
- mmu-miR-129-1-3p
- mmu-miR-129-2-3p
- mmu-miR-181b-1-3p
- mmu-miR-1896
- mmu-miR-3059-5p
- mmu-miR-3064-5p
- mmu-miR-3071-5p
- mmu-miR-3085-3p
- mmu-miR-3473c
